# positive regulation of cardiac ventricle development

Organism: Canis lupus familiaris
Source: Gene Ontology annotations
Aspect: biological process
Evidence codes: IEA electronic annotation

Any process that activates or increases the frequency, rate or extent of cardiac ventricle development.

Genes annotated directly (1):
- BMPR1A (bone morphogenetic protein receptor type 1A): involved in, IEA

Identifier: GO:1904414
Synonyms: up regulation of cardiac ventricle development; up-regulation of cardiac ventricle development; upregulation of cardiac ventricle development
Parent terms: is a positive regulation of developmental process; is a positive regulation of multicellular organismal process; is a regulation of cardiac ventricle development
Regulates: positively regulates cardiac ventricle development
